# nuclear pre-replicative complex

Organism: Saccharomyces cerevisiae S288C
Source: Gene Ontology annotations
Aspect: cellular component
Evidence codes: IBA biological aspect of ancestor; IDA direct assay; IEA electronic annotation; IMP mutant phenotype

A protein-DNA complex assembled at eukaryotic DNA replication origins during late mitosis and G1, allowing the origin to become competent, or 'licensed', for replication. The complex normally includes the origin recognition complex (ORC), Cdc6, Cdt1 and the MiniChromosome Maintenance (Mcm2-7) proteins.

Genes annotated directly (16):
- CDC6 (AAA family ATPase CDC6): part of, IDA PMID:16824194
- IPI3 (chromatin-binding/pre-rRNA-processing protein IPI3): part of, IDA PMID:22421151; IBA
- MCM2 (MCM DNA helicase complex subunit MCM2): part of, IDA PMID:16824194; IDA PMID:9335335; IEA
- MCM3 (MCM DNA helicase complex subunit MCM3): part of, IDA PMID:16824194; IDA PMID:9335335; IEA
- MCM4 (MCM DNA helicase complex subunit MCM4): part of, IDA PMID:16824194; IDA PMID:9335335; IEA
- MCM5 (MCM DNA helicase complex subunit MCM5): part of, IDA PMID:16824194; IDA PMID:9335335; IEA
- MCM6 (MCM DNA helicase complex subunit MCM6): part of, IDA PMID:16824194; IDA PMID:9335335; IEA
- MCM7 (DNA replication licensing factor MCM7): part of, IDA PMID:16824194; IDA PMID:9335335; IEA
- NOC3 (Noc3p): part of, IDA PMID:22421151
- ORC1 (origin recognition complex subunit 1): part of, IDA PMID:16824194; IDA PMID:9335335
- ORC2 (origin recognition complex subunit 2): part of, IDA PMID:16824194; IDA PMID:9335335
- ORC3 (origin recognition complex subunit 3): part of, IDA PMID:16824194; IDA PMID:9335335; IBA
- ORC4 (origin recognition complex subunit 4): part of, IDA PMID:16824194; IDA PMID:9335335
- ORC5 (origin recognition complex subunit 5): part of, IDA PMID:16824194; IDA PMID:9335335
- ORC6 (origin recognition complex subunit 6): part of, IDA PMID:16824194; IDA PMID:9335335
- TAH11 (Tah11p): part of, IMP PMID:11967159; IDA PMID:16824194

Identifier: GO:0005656
Synonyms: eukaryotic pre-replicative complex
Parent terms: is a pre-replicative complex; is a nuclear protein-containing complex; part of nucleoplasm
